negative regulation of protein-containing complex disassembly
Homo sapiens, Harmonizome dataset GO Biological Process Annotations 2023

Any process that stops, prevents, or reduces the frequency, rate or extent of protein complex disassembly, the disaggregation of a protein complex into its constituent components. (Gene Ontology, GO_0043242)

Link: http://amigo.geneontology.org/amigo/term/GO_0043242
Set type: biological process
Association: gene-biological process associations from curated gene annotations
Measurement: association by literature curation

Genes (9):
- CLEC16A (C-type lectin domain containing 16A)
- HDAC6 (histone deacetylase 6)
- IRAK3 (interleukin 1 receptor associated kinase 3)
- PHF23 (PHD finger protein 23)
- RUBCN (rubicon autophagy regulator)
- SLN (sarcolipin)
- TMEM39A (transmembrane protein 39A)
- TNF (tumor necrosis factor)
- UBQLN4 (ubiquilin 4)
